Organism: Mus musculus
Source: miEAA, GO Annotations indirect mature

microRNAs (14):
- mmu-miR-703
- mmu-miR-1195
- mmu-miR-706
- mmu-miR-363-5p
- mmu-miR-1896
- mmu-miR-505-3p
- mmu-miR-1199-5p
- mmu-miR-1912-3p
- mmu-miR-3064-3p
- mmu-miR-665-3p
- mmu-miR-1898
- mmu-miR-3089-5p
- mmu-miR-421-3p
- mmu-miR-3109-3p

microRNA set: CIA complex (GO:0097361)
